# HNF4A 19822575 CHIPSEQ HEPG2 HUMAN (part 2 of 2)

Organism: Homo sapiens
Source: ChEA3, literature ChIP-seq library
Content: genes bound by the factor in one published ChIP-seq study

Putative targets, continued:
HTT, CARD11, PHACTR4, COBLL1, TJAP1, EYA3, ANKFY1, ZNF503, ATG4C, CSNK2B, CLPTM1, ABHD6, HSF2BP, JOSD2, GTSF1L, RPS12, ELK3, ZSCAN22, NUDT18, CLSPN, SLC4A1AP, DUSP10, FAM32A, IP6K1, MAFF,
CEP112, CNKSR3, BANF2, THOP1, RAB5C, SCN1B, SLC25A17, UPF2, HMGN4, PLG, HEXIM2, NGEF, SEC14L4, ABCC4, RAB11FIP5, TECTB, NTAN1, TLE4, CPVL, ORC5, SERPINC1, CLDN11, CASP9, RBM12B, DPP10,
YJU2, LRBA, SIVA1, RORA, RFC4, CCND1, FAM13C, SEC14L2, PGPEP1, CCDC47, CYP4F12, KALRN, CLMN, PRKCI, GFRA4, RAMP1, SLC30A1, SNX13, LTO1, CAPN11, BPI, LRRTM4, LPIN3, ACIN1, METTL21A,
TTBK1, PLXNB2, CDC42EP4, NFIC, STK4, SIGLEC8, CHRNA2, C1QTNF3, SCAPER, ZNF507, COX16, ATP5PF, CD2AP, SECTM1, CALCRL, CTIF, MPV17L, E2F5, SPEF1, SLA2, FAM3C, PPARGC1B, GSTP1, GPR107, REXO4,
HM13, PPP1R10, KCNV2, PER2, ME2, TSPAN1, THAP8, ME3, DRG1, MIPEP, TMT1B, UBL7, CSE1L, ATG13, HEG1, RND1, CENPL, TSPAN5, THTPA, RTN3, LPCAT1, ZNHIT2, NUP43, ZNF668, MTMR7,
AHSG, DHRS4, B4GALNT4, SLCO2B1, USH2A, ZMYND8, SNAPC2, TRIM15, BFSP2, FAH, CASKIN2, KMT5A, MICAL3, SHOC2, BBX, STX3, MPPE1, FGFR3, TNFAIP8, KLHDC10, IPO9, IFT20, ARHGAP27, KCNAB2, POLR3E,
DYNC2I1, TNFSF10, PLEKHG6, MPPED1, ZGPAT, MYH7, CAPG, CSRP1, SCLY, ULK4, CCDC124, LAG3, FOXN3, PDLIM1, CAMK1D, TENT4B, PAX8, AP2S1, SLC8A3, MRPS35, IST1, HMG20A, RBM19, HSPA5, SMPD3,
RACK1, MOB3A, LAMP1, CNOT12, CERS4, STIMATE, RBCK1, CHST3, ERRFI1, ERN1, LRRFIP2, HOXA3, ZDHHC19, PGAP1, PORCN, ERN2, DCAF11, TCN1, WASHC3, CALR3, AGGF1, SLCO1A2, ATG4B, HNRNPDL, LTBP3,
ZNF451, AGMAT, POPDC2, VTA1, ALG9, GIMAP5, APOL6, FAF1, SLC35F3, WWC2, C3, MMS19, SRGAP1, SIRT4, RAF1, ETFDH, SLC7A7, MIGA2, PANK1, CCDC86, FANCA, PLEKHA7, SEMA6C, BCL3, CRTC3,
FUBP3, SUMF1, DCDC2, GPR160, ATM, CEMIP, DLG4, GTF2F2, CDK13, RNF135, HDHD3, CYP4F3, ENTPD5, ACADSB, THAP12, ALDH7A1, RPGRIP1L, HECTD1, IPPK, CCDC33, C4BPB, ATP5MC3, PTPRJ, DHX35, ZNF518A,
AIF1, NRM, NAT1, ACACA, DPF3, SNRPC, ITGBL1, RAN, FBXL13, SLC66A3, ASGR1, POU2F1, HPS4, LDB2, MLXIPL, TNKS2, CR1, APOA2, EFL1, MPC1, SOCS2, TPRKB, MRPS10, PYCARD, FAM20A,
B3GLCT, UBALD1, SP3, CYP27A1, CDR2, CARD14, KANSL3, CHPT1, RAB42, PUDP, TMEM87A, MYBPC1, OR2F1, PKD2L1, EPS8, MED24, GMDS, COL4A6, ATP11A, KIF1B, TAPBP, NEK3, SERPINA9, AIFM2, PPIL3,
CDH18, EPS8L2, LRRC3, MICU3, FH, NOL9, PLA2G1B, RPS21, PTGES2, GALE, FRRS1, PCGF2, ENTPD6, ZNF234, ST3GAL6, PTGES3, DCTPP1, GIN1, INO80D, AK7, SNAP25, GATAD1, ZCCHC2, TDP2, LPIN2,
TAF4, PIH1D1, NDC1, KIAA1217, TES, ACOT12, UQCR11, SORBS3, NSUN5, TRIB3, ASIP, VWF, KIFC1, RPL32, RNF115, AAK1, BPHL, RGMB, SCOC, LRP1B, GAL3ST2, POLG2, ZNF134, HOOK3, KIF20B,
STRBP, PON2, DXO, NR2F6, HTRA2, HTATIP2, ZSCAN9, CDC123, SMPDL3B, CUEDC2, MSRB3, GTPBP4, IGF2BP1, ZNF710, TFR2, ALAS1, SEMA4G, SETD5, PMFBP1, CYP2J2, DLGAP1, SAMD4A, LMNTD1, A1CF, MRPL53,
PKIG, NCOA4, PRPSAP2, KBTBD7, ECPAS, ACAA2, AGT, IL7, NEDD9, IKZF4, MRPS30, UIMC1, HPCAL1, APEX2, PIK3CD, MLLT6, PBRM1, ABHD14B, MRPS23, UROS, CARMIL3, TMEM120A, CTDNEP1, ATP6V0A1, MACROH2A2,
SCARA5, EPHA2, DOT1L, ACAT2, NCAPD2, ELP2, SMYD2, POLRMT, FBXL12, AK3, MRPS31, TTC32, SREBF1, SIRT5, TUBA1C, EMC1, SUPT4H1, SLC45A4, ST18, NELL2, N4BP2L2, NUDT8, SKI, UBAP1, PTF1A,
ZSWIM1, BRD4, HTR4, LZIC, ZNF227, TTLL11, CALM3, ADCY1, MYO1B, FBXO41, PITPNM2, SLIT3, ATP6V1D, GALNT18, ACSM5, PRDX3, CERT1, PLCXD2, DACT2, ZNF444, GLUD1, PEX12, SLC2A13, SAMD4B, SLC40A1,
DDX31, CHRAC1, FHIT, NFYA, ASAP1, BDH2, IPMK, ARHGEF3, CMIP, SDK1, WNK2, IFIT1B, POC1A, GLG1, PPP1R1C, MSH5, PHYHD1, STARD10, KIF5B, KRTAP3-3, XTBD1, KLF3, CSPP1, PPARGC1A, SH2B1,
NEK6, ADAM10, RNF103, GRAMD2A, TK1, FGGY, FOXRED2, BACH1, SPAG17, TTC7A, DENND5B, ACTR10, PHF10, KYAT1, ARHGAP17, ABLIM1, BCL9L, CWC15, AKAP13, GRK3, GALK1, BNIP3, LDHD, KDM4C, TTYH3,
PDXDC1, SLC43A2, TBKBP1, ZBTB40, DNM2, TXNL4A, MRPS28, PSTPIP2, SACK1E, ADAM23, CETN1, CD302, UBA6, TENT4A, CD160, RAPGEF1, ST3GAL3, RHOQ, MRPS21, STON2, TMEM169, MEIS2, ZNF548, SORBS1, RAG2,
NAT8, VAMP5, GRAMD4, RNF40, VTI1A, DENND3, NUAK1, BTN3A3, TRIT1, NOX3, GOLGA3, EEFSEC, ST8SIA3, MBNL1, ZNF7, PPIL4, TATDN2, CD163, MAP3K8, ACOX1, NKX2-8, FRK, ALOXE3, GATA4, TCEA2,
CYP7A1, UGT1A8, TRIM33, TESK2, DPP3, FHL3, SLC9B2, RTTN, SEMA7A, B3GALT1, CPT1A, ATG16L1, RBM47, LRP4, TIMM13, GNA14, CWC25, GET1, ID1, GLCE, IGF2R, IL1RAPL1, NAXD, PKD2, PPP2R5B,
ABHD5, EVA1A, RFX1, FOXO1, WASF2, PGS1, CHD7, DNAAF4, RPS11, VAC14, PTBP1, DENND2B, MRPS2, IRF5, SPDYC, TRAIP, MTAP, ITPR1, LUC7L3, PTPRM, TMEM72, UBXN2B, MRPL14, PIAS2, ZNF141,
PLEKHF2, TRAP1, RNF168, ADD1, CSNK2A1, MIDN, SUSD5, INTS3, DRC10, SLC25A29, DNMBP, IQGAP1, JUP, ADAM32, PCBD2, PINX1, ETV6, RNF144B, PXK, PRRT2, AKT3, ZNF551, FAM3B, GLB1, PARP2,
ZFP36, NSMCE2, RRS1, TAFA2, MBNL3, UBTD1, NINJ1, RECQL5, EML4, ZNF143, IL15RA, ATOH8, HEATR4, RPL41, ZNF217, ZNF696, CA10, CHST5, SORT1, ZUP1, ATOX1, NLRP1, UBAP2, BTC, SLCO4A1,
CLASP1, IGSF1, SLC1A7, RNF32, ZNF407, TTLL4, DDX46, CBR4, MEF2D, PHIP, MTFR2, CHST9, PROC, PRKAR1A, PIK3R2, UPK3A, PRPF40A, TRIM25, KCNH6, WDR74, LSAMP, ZNF112, F11R, CAB39L, PCK1,
NPM2, ACBD6, SDCBP2, PHB2, CAPN15, CRLF1, GLTP, PFDN4, YWHAZ, CLVS2, LMBRD2, BCL7C, LMBRD1, CEMIP2, SLC25A6, SPAG9, CCDC25, CHPF, ZNF618, ABCA5, CXXC5, ACSL5, ZNF395, RNF4, IDUA,
SMYD3, AMBRA1, FGD2, SALL4, SLC19A3, CACYBP, TERF2, CLTA, SLC22A3, GPN2, LRRC27, KCNMA1, CRYL1, PC, CREBL2, RARA, GRAMD1A, ZNF799, NPC1, FAM169A, GCC2, BCAS1, RALGPS2, FST, CAMK2G,
STC2, JARID2, TMEM52, LIN54, TDRD9, CYP4F22, ECHDC2, AP1M1, PPP1R16B, TNFRSF10B, SH3RF2, SLC5A2, SH3PXD2B, ARID3C, PTPRN, MACC1, ADO, AMBP, ALDH2, BFAR, SOCS5, DEPDC7, POLB, PSMD3, NR1I3,
SLC38A1, IDH1, ENDOV, FGF3, EPS15, CPNE6, PTGR3, AP2B1, SMO, GSX2, PELO, LHFPL6, CYP3A7, ADIG, TMEM33, PPP4R3A, DHRS7B, LRIG3, DOP1B, PYGL, RFTN1, PELI2, SEPHS2, RFTN2, OSGEPL1,
PSMA5, EIF5B, RNF10, WDFY2, CEP170, PGF, TIFA, SCFD1, PLEKHB1, CDON, KCNC3, NUMB, SAXO6, IFRD1, RAB13, UBE2G1, PDXP, PRKCE, ZNF385B, BDP1, FOXQ1, CLDN3, PDIA5, PLXNA4, HDC,
CEP290, ETS2, AVPI1, CACNB4, OXA1L, ANXA7, RHCE, SLC16A4, NLRC5, GTF2F1, GCNT1, TMEM63A, PPM1H, DNPEP, ARHGAP5, ZNF549, STRIP1, COG2, FBXO15, IL4R, PRELID3B, ALOX15, DCTD, MLLT1, STT3B,
NARS2, ABCG2, MYO18B, CLTCL1, ANKRD11, LMBR1, ELL, PKMYT1, RNF44, DDB2, TM9SF3, TGFBRAP1, RPS2, EDAR, PTPRS, PSD4, SFRP1, CTDSP2, MORN5, HAL, SRP54, ABCC1, RGN, BRPF3, NXN,
ACLY, RXRA, SCLT1, KDELR2, SLC5A6, SIPA1L1, KNG1, ZNF704, NR0B1, SYNGR2, GFRA3, KYAT3, ATP2A2, ZBTB16, SLC17A1, IL27, GCNT2, CDKN2AIP, KIF16B, RIN3, TLE3, PDLIM5, FKBP6, INPP5F, GTF2IRD1,
HNRNPR, TSHZ1, NPLOC4, STAT5B, CCDC88C, NUP107, CCT3, DKK1, SCARA3, ASCL1, CRYGC, H4C8, ZNF75D, PIK3CB, CDCA2, IL20RB, AMACR, RNF41, WNT3, VPS54, BRF2, NOSIP, ETHE1, RSPH14, EDEM1,
INTS1, MTNR1B, TAOK3, ADCY4, CWF19L1, RAB27A, PDE8B, TMEM131L, CHD1L, NFATC3, TMEM69, RAPGEF5, YES1, ABCC5, TCP11L1, ASB4, AP4S1, VEGFD, HCAR3, SH3BP2, B3GNT3, QPRT, VMP1, RNF146, TET3,
EZH1, GNAO1, VEGFA, MINPP1, NFYC, ZNF251, NOL7, TOLLIP, MAOA, DHX8, MRPL21, ANKS1B, VPS37D, OTC, ISOC1, ANP32A, DIAPH3, RABGAP1L, ATL2, DRAM2, NAP1L4, HYAL1, COLCA1, PROX1, DSCAML1,
L3MBTL2, ANKRD13A, AKTIP, NDUFS5, NDN, MMP9, ICAM1, RAP2C, PPP4R3B, KLB, UBOX5, PRSS8, UBXN8, ZNF529, MORC4, PABPC4, SIAH2, SUCLG2, SERPINA1, PTRH2, TM9SF2, HMGCS2, ZNF787, SLC26A5, ATP6V0D1,
MND1, JOSD1, RUNDC3A, CRYM, ABCC2, EIF4A3, HEXIM1, LRIG2, NEDD4L, EPN1, GIP, MICU2, HSPA1L, GLI2, LRP1, DEAF1, PKD1L1, CSMD2, NOLC1, ATF2, UBE2O, EPHX1, ATAD1, ATE1, NSL1,
CELA3B, CCT8, WDR19, RIGI, EPB41, SGCA, MCM10, CSRNP3, TMEM106A, PHF13, KAT6A, ZCCHC3, DEF6, CALCOCO1, ZFY, FAM76A, PRKAA2, NAIP, KNL1, CD44, ACTB, NKAP, RAB32, WDR33, SMOC1,
TOX2, NAA20, AURKAIP1, ASAH2, AFP, ST3GAL1, MYO1D, DIP2C, HUS1, CAPN5, GARNL3, CAMKV, ESF1, CDC42EP2, BCAS3, AMIGO2, CAMK4, ZDHHC4, CLDN16, CCP110, MTX2, ANKH, POLR2C, DBP, SPG11,
ERICH1, CTNNBL1, TMEM182, RNPEP, WDR45, LPCAT3, POLD4, PAXIP1, GDF15, NOP16, EEF1E1, BUB1B, RHOA, TRIM35, LITAF, CEACAM16, TOM1, WDHD1, CUTC, ZNF611, TNR, RELCH, KPNA2, ARHGEF28, PRKAG2,
PPIH, ARHGAP9, LRSAM1, PSMA6, LY6E, RNF19B, ATG12, BTN3A2, ATF6, GSTA2, HNRNPF, EPHX4, FRY, IGFLR1, PALB2, CDK8, NEK10, PES1, PCM1, SLC16A9, FNDC3A, TMCC1, SLC36A1, TFB1M, LRFN5,
EFTUD2, AGBL5, GDA, RASA1, EBF3, BAIAP2L2, SIM2, DNAJC7, CDCA3, RIPK4, CD2BP2, KDM8, ALMS1, CPN1, RARS2, ANGPTL4, GPR171, SPPL3, CD8B, TECPR2, POLR3A, VWCE, USP45, SACK1B, MIA3,
FEM1C, FOXP1, RBM26, GATA6, MAML3, SLIT1, CLTC, SH2D3A, SNAI1, AURKA, TMEM116, SERPINF1, NOL10, TAGLN3, BATF2, B3GNT2, MED19, VSNL1, RPL10A, FUT6, RPRD1B, DECR2, MRPL43, STAT2, IRF2BP2,
PSTPIP1, SPTBN1, KCNAB1, MLANA, PALM2AKAP2, PIM3, PNOC, LCOR, ELL2, CDKN1B, MLH3, ADAMTS14, ANKRD29, MINDY1, RBM28, SRRM3, ATP6V0D2, MSL2, CALML3, KIF5A, INTS4, OTULIN, LIMA1, EPB41L1, BCHE,
ZFAND2B, SH3BGRL2, SNX10, MIX23, KCTD15, NHERF1, KHK, CDC6, PCSK4, PEX1, ADCY6, NPAS2, MAML1, BCAR3, ZNF420, ERBB4, ORC2, PHGDH, NOMO3, ZDHHC14, CIAO2A, MLEC, CP, CHD9, PTGR2,
QPCTL, FAM120B, CLDN1, GLDC, NUFIP1, FREM1, SFPQ, RPL27A, SUCLA2, GALM, GOT2, TIMM22, LIPA, MRPL33, TMED8, SLC22A23, MICAL2, SLC25A13, TINAG, CLIP1, TRAM2, DNAH11, EIF2AK4, PIP4K2B, LTK,
ZNF638, NCBP2, DUSP9, ESD, MAST4, PRR22, UBE2K, DAZAP1, NAT9, MXD1, YTHDF2, CKAP2L, SART1, MOB2, ATP10A, NOS1AP, LEPR, IQSEC1, PROZ, COX7B2, RBM20, ZNF17, CD99, PSAT1, RSF1,
SPSB1, GSTO2, ARPC3, PSMD7, USP6NL, DCLK2, TMC7, LRRC20, TRIM39, CEP83, PPP2R2C, CDK14, SLC10A1, UCP2, MRAS, TMEM102, HDAC1, POLR3H, RBM4B, HSD17B4, EMP2, DVL2, ITGB1, CCL14, CD86,
GEN1, COL13A1, MBD3, METTL9, RPRML, ARRDC2, WEE1, PARL, MRTFA, C5, FARP2, TTC23L, ZNF232, WDFY3, SFXN5, COPE, POLD2, SUCLG1, CPQ, DISC1, ORAI3, FAM20B, MRPL23, PLSCR3, PIGF,
LRRC61, KDM2B, ZC3H6, HACD2, EAPP, ZNF682, NAPEPLD, ZNHIT6, NCEH1, PLEKHJ1, ASB13, ARL4D, SNRPB2, PARP14, AADAC, SCUBE1, TP73, AP2M1, CHMP4B, HMGA2, GLO1, TRIM54, UBE2V2, B9D1, TLN1,
PACRG, FBXL17, RABEP1, MRPL42, WDR36, IRF2, CACNG4, UBLCP1, MEP1B, SLC25A51, NFATC2, CNTNAP2, SCP2, MATCAP2, ZZZ3, TMEM177, PGLYRP2, TBC1D4, ARHGEF16, MAT1A, KRTAP3-2, GDF9, CTNNA1, TOX3, PRPF6,
EIF4G3, TRIO, GTF2I, TMEM11, WDR1, LRPPRC, MAST1, RPIA, ZBED1, SUOX, TMEM59, PAFAH1B1, RPS4Y1, TFEB, EGLN1, RBPMS, SLC12A9, SLC6A11, TBC1D8, RAB37, MTMR3, PTPRN2, SLC6A1, RBBP5, FBLIM1,
DDX56, ZKSCAN2, CNGB1, CSNK1G1, FAM8A1, ZMAT3, SLC6A13, ATF7IP2, ALDH1A1, WWTR1, CASD1, MTA3, RAB3C, GTF2E2, AKNA, PMVK, CLOCK, PHLPP1, GLRX, HINT1, CAMK2D, MOCS1, CAPN9, APOB, HPGDS,
PIM1, BHMT, DPP4, LRFN3, RFT1, E2F2, CUX1, RTN4, BCL6, XRCC5, WBP4, TOMM70, RGP1, EPN3, C1QTNF8, NXPH2, ZNF804B, ACOT8, PTK2B, MST1, PLA2G4C, RHEB, NEGR1, TAF1, TNFAIP3,
RBPJ, KCNH7, CPPED1, NR1D1, SLC13A5, ADIPOR2, RPL6, ZBTB11, CTDSP1, KCTD5, TMT1A, MPHOSPH10, CDC42BPA, MPP3, UBE2R2, GNAT1, MYH11, RAB31, DDR2, KANK1, USP43, IFT70B, CACNA2D4, DCP1B, MBNL2,
ISM2, STAU2, RAB14, IL11RA, OR8B8, RNF216, PDE4DIP, CELSR1, TOMM20L, FEM1A, DHX16, ABRAXAS1, IFT52, VIL1, SEMA3F, BPNT1, NCAPG, FGB, TTC27, DEPDC5, ADAMTS4, PICALM, SYN3, LYSMD1, DCLRE1C,
CADM1, SEC23A, GLRX2, CCDC77, TRPV3, URB1, FBXL19, SPTLC3, SLC24A4, TOMM40, CEBPB, TULP4, PKD1L1-AS1, SRSF6, STAU1, FRYL, SLC45A3, AVPR1B, SUGT1, NR5A2, INPP5B, DYM, PGGT1B, AQP7, VWA3B,
TSN, TXNDC5, PPP1R2, SGPL1, TSSK3, CLCN2, ARHGAP29, EXT2, GTPBP2, IL1RN, GALNT10, SEMA4B, TXN, PLK2, PIGU, PPM1E, SLC28A2, NACC2, KIF26B, LCA5, CDK5RAP2, TBCCD1, PHF20L1, CETP, OTOF,
COQ7, NINJ2, OLFML3, TFIP11, TMEM128, RELL1, MTRR, SERP1, LRRC8D, DHX34, PDLIM3, ZNF436, NR6A1, SLC25A45, RNF13, SPATA2, TC2N, ZNF555, MXRA7, CDK12, STOM, TMED10, PDE4D, PCYT1A, COL4A4,
CCDC102B, BPIFB2, KRT8, SMG6, MIPOL1, ALDH4A1, POU6F2, AGPAT4, UPK1A, PPRC1, PACS1, NLGN4Y, CSF1R, ODAD4, MED18, ITGB5, GUCA1B, ACTN1, ACMSD, TRIM6-TRIM34, ACO1, PFN3, NECTIN1, GORASP2, FAM91A1,
RTN4IP1, MEX3A, CASK, ARID1A, LIN52, PIN4, CNOT2, FAT3, ZNF19, MED8, SYS1, LIAS, POLR2I, ZNF235, ACTN4, SH3PXD2A, LDLR, ELMOD2, LARS2, CTNND2, TENM1, MAMSTR, TUT4, DDAH1, TNKS,
SLC25A15, SRCIN1, RNF126, MBD1, LMNA, FTO, EPDR1, IMPA1, KDM2A, CASQ1, TGFBR3, IQCN, KIF24, SCAP, HDDC2, PKP2, NEO1, CNOT1, OXR1, APBA2, CCDC148, ATPSCKMT, IL6ST, CFDP1, ASAP2,
ZNF614, SLC13A3, MRPL4, CACNB2, NIPBL, SAMD14, APOL1, GALNT11, MTERF2, TADA3, SH3KBP1, TRIB1, TNRC18, COPS4, CABIN1, RNASE13, TACR2, PKHD1L1, MS4A4A, MRPL27, TMEM163, TNFRSF8, ZNF460, IL1RAP, ACSL3,
CLSTN1, WDR48, REG4, PPP2R2A, CAT, CCDC50, UAP1, TBC1D1, CYP4F11, ZNF600, BTBD16, STAM, NUP210, TIGD3, ITPRIPL2, TRIM42, PLOD2, RBP4, RBM27, SLC25A33, ATP2B1, GXYLT2, RBM14, DNTTIP1, MIGA1,
GHR, MEOX1, CREBZF, RCOR2, UFD1, CTNNBIP1, UCK2, DRC8, QKI, CXCL5, TMED2, FLVCR2, SLF2, IFIT5, RABEPK, METTL15, ZDHHC20, BRD8, ACADS, KRTDAP, KLF6, RAI14, TMPRSS6, XYLB, SLC45A2,
AQP3, SYNGR1, PARP4, KRCC1, ATP13A1, CASS4, HABP2, OSGEP, SPNS3, TNPO3, FOXN4, CARM1, TBX4, HDLBP, C1GALT1, SLC33A1, SLC4A11, CTSB, PDZRN3, AP2A2, TF, ADCY9, CD9, SULT1B1, SLC37A1,
ECHDC1, TLX1NB, ASTE1, DIS3L2, MYC, TOR1B, TIPARP, NTM, OIT3, TMED9, PRIM2, ZMIZ1, MTHFS, PMM1, ABLIM2, DYNC2LI1, YME1L1, ZNF3, CYP2C18, NHEJ1, MEI1, GRID2, FBXW10, PEX11G, SAR1B,
TXNDC16, ADCY5, PDE9A, FARP1, DAG1, MPP1, SIPA1L3, DOK5, STARD7, ALDH3B1, ST14, ZNF26, CMYA5, BAG3, ARHGEF1, CNTN5, EHHADH, CCDC146, HCN3, TRDN, DENND4B, CASP5, TBC1D2, CD3E, FHL2,
SLMAP, GPR108, HBP1, USP18, RNGTT, PLIN3, TMEM51, HPR, ZNF155, IQGAP2, COL18A1, DSG2, ENOX2, ZDHHC18, MYORG, ONECUT3, TIMM8B, EVC, ANK2, AKAP14, MYH14, CHCHD4, ECHS1, PLXND1, RAB17,
TBC1D24, HADHB, MCM9, SLC25A20, UBE4B, H4C3, PTS, CADPS2, IFT80, ZFP36L2, ASB15, EPO, CCDC43, BAZ1A, UNKL, CBLB, GP2, NOC3L, ATP9A, TFAP2E, ATP5MF, FDXR, CARD16, NPTN, SLC5A11,
PNPT1, CBS, APOA1, BCLAF1, MAST2, ZNF606, FAM168A, TGFB1I1, SMUG1, RWDD3, SLC38A7, AOX1, SPC25, SERPINA6, SIK2, SSC4D, NEU3, F5, SLC2A14, NDUFA2, ADI1, PIH1D2, TOM1L2, LASP1, TMCO2,
CCDC30, AKAP19, TRUB1, AGO1, SCN3A, TBPL2, PRKDC, SSU72, PHRF1, HAAO, ZNF221, GOLGA4, DSTN, PROM1, FAM13A, FNDC3B, TEX14, DPYD, ZNF214, CAMK2N1, USP53, ITGB4, DDX6, CHN2, PTPRU,
FRMD7, TMEM219, SERPINE1, STX18, FBXO6, FBLN1, TACO1, TTC14, STARD13, TOP3B, TANK, CACNA1C, KRTAP5-7, KLHL20, CHAF1A, TCF7L2, FAM53B, PCK2, SPINT4, RABEP2, ARID1B, RPL37, NUAK2, NIPA2, TWF2,
FURIN, UFC1, PLEKHA8P1, SERPINI2, STAG1, YOD1, PLCB1, PNPLA3, ACSS1, SLC19A1, WASF3, CABLES1, CEP250, TBCK, SH3TC1, HPD, CCNB1IP1, UPB1, GRIN2A, TST, PLA2G2E, RCN1, UBE2J2, AGXT2, FIP1L1,
GOLIM4, AXL, MCUB, PRDX6, CHCHD5, DNAJC2, ZNF441, LRCH3, ZDHHC6, GRID1, PAX5, CYB561, KCTD1, ERH, RANBP9, TRIM8, HLTF, NR0B2, PHF5A, APBB2, DDX23, SRGAP3, PSME3IP1, BRD7, DENND10,
ABCA4, SPOCK3, MRPL13, ACYP2, C1S, TAFA1, HTR3B, ODAD3, BEST1, FER1L5, FAABTP, RNF220, UBN2, CEP126, CAND1, CCNI, EEPD1, ACAD11, DPYSL4, PCSK6, IYD, MPL, CDK19, KLHDC7A, AAAS,
CSTB, STK24, GSDMB, EXOC4, SLC26A3, UBTD2, NPHP1, TRIM14, ITGB3, CNTNAP4, CEMP1, ABTB2, PHKG2, GGCX, TLL2, SMYD4, COX19, ARFGEF2, ATP13A3, GAS2, PPP2R5E, DYNLRB1, ZNF343, DRC11, HSD17B13,
PRM3, CELA3A, SEMA3A, ZNF12, SESN2, CMTR2, PLA2G12B, KHNYN, VWA1, MIXL1, SAA4, EDARADD, TIA1, SIL1, LRP11, IFNGR1, SPHK1, HMOX1, MASP2, MRPL58, SLC7A6, ARID5A, AIG1, MED13L, HSPA12A,
GDI2, COX7C, MAX, TRPM1, PRKN, MED4, BCAS4, MYCBPAP, MTIF2, DCAKD, MAPT, GSE1, ATP1A2, ICA1, EXTL3, TTC1, SREK1IP1, FLNC, XYLT1, NR2F1, ZNF224, ZNF589, DAGLA, CD248, PITX3,
TCIRG1, NALF1, SLC25A42, TARS1, KIF13A, NAT10, KCNQ1, GIT2, LIX1, TCEA3, ZNF226, CGA, CNIH4, NUDT13, PRKAR1B, ASPSCR1, HS6ST1, SOS1, PATL1, PPTC7, CSF3R, ZNF782, TNRC6B, WRAP73, TM9SF4,
EIPR1, SKAP1, XAB2, GSAP, YWHAG, TCF7L1, DAB2, IFT140, TJP2, DCUN1D1, NIBAN1, HDAC8, RALB, ALLC, SLX4, NDST1, P3H4, PPP1R27, ST6GAL1, CLK4, PRPF18, GAB1, FBXL4, NRAS, YDJC,
GLS, CSAD, PSME1, MIA2, PPL, CRYZ, PHF8, CMKLR1, GTPBP1, GPR20, ARHGAP1, CARF, ZNF350, ZBTB2, GBP6, ALK, PDE3B, DUSP6, MCU, MSI2, TRIM47, SEC61A2, POLDIP3, EPHA1, EXOSC4,
TBC1D22A, TNFSF4, MSANTD4, PRPF19, RNF181, FUT5, DCK, PDXK, TRIM67, AGAP1, OSGIN1, KCNK15, CGNL1, NUMA1, EPHB4, KLHL21, EXOC6B, MNS1, COG7, NCAPG2, TMEM18, ZNF394, MYO5A, VEZF1, NT5DC3,
NT5DC1, TMEM181, HSPD1, SPIDR, COP1, ADCK1, PIKFYVE, CD19, ZNF776, MED12L, MPI, SNRNP27, GPATCH2, ARRDC5, ACSF2, CFHR4, ZNF580, NCLN, UTRN, SRP14, PTPRR, PTPN1, ETV4, FIBP, TGIF1,
LSM5, SCARB1, MITD1, REV1, HJV, SNX29, SERPINI1, ZC3H3, HYCC2, UACA, BICC1, RASSF5, SLC20A2, HRG, BTNL3, APBA1, KCNT2, CSNK1A1, TRIM31, RRAGD, CCDC142, CTSO, NET1, THUMPD3, H1-10,
CCT7, KCTD20, TRAF3, DNMT3A, SULT2A1, MVK, MED23, TXNDC11, OPRK1, PDGFB, LGALS8, MCL1, NRXN3, IPO11, PPP3CA, MPDU1, DDX28, MAD1L1, TTLL6, NPR2, RUNX1, GOLGA5, TMEM131, UNC13D, MYLK,
LMNB1, UFL1, ZNF839, PIGV, TBL1X, MRPL46, MYLK4, ACAA1, DHRSX, MTM1, TPT1, HEPACAM, C2, GOSR2, PAK2, EMID1, SLC28A1, CHMP3, PAF1, CCDC60, TPD52L1, SECISBP2L, TIAL1, CREB3L3, ACVR1,
TOGARAM1, GANC, MTR, SETD2, FHOD3, SNTB1, C8B, CCDC59, SLC29A3, DYNC1I2, ABT1, TOB1, MRPS15, LRRK1, TNPO2, EPAS1, ATP1A1, SERPINB1, RPL27, DDX10, RABGAP1, RAB35, KLHL5, RSBN1L, RTN4RL1,
PUM3, BBS9, WDR18, ZNF331, SLC22A2, PLPP1, IMPA2, MYO1E, RHBG, TLCD4, MAPK1, FOXA3, HSPA4, ADGRG7, ASRGL1, GRB10, DPH2, SEMA3B, CFI, PLAAT3, SLC35D2, PYY, DUS2, PNRC1, VPS13D,
PSEN1, DHODH, UBR2, DHFR, ACTR3, INCENP, CIAPIN1, IFIT3, LETM1, PDE1C, NT5C3A, ICE1, TMPRSS2, NDE1, PCGF5, ATXN10, RRAS, KCMF1, FAM171A1, PLPP3, TTLL2, DHX30, ALDH6A1, NBL1, RPL29,
TCOF1, PIBF1, PLA2G2A, MAP2K6, GAL3ST1, PRUNE2, GNAT2, TNS3, SMAD2, MRPL47, SIRAL2, MNAT1, ABCB11, ZBTB34, VAX2, FETUB, UBQLN1, GATM, BTRC, FOXK2, B4GALNT3, SRPX2, COMP, ZFAND3, TBX15,
IL23R, ING4, GDPD5, DENR, LRR1, ZRANB3, HBS1L, SHISA5, GNB1L, FBXO43, ZCCHC14, AFG1L, NOP53, ATG2A, HS2ST1, FAM107B, DMGDH, NYNRIN, SLFNL1, FABP1, SOCS1, TRAK2, PPP2CA, SBF2, RALY,
PDSS2, CYCS, PI4KA, ALKBH7, HSPG2, KIAA1755, STAG3, DUSP16, ALDH1B1, DUSP13B, MTMR10, CORIN, PCYT2, GALNT2, TMEM107, TM4SF19, ARL15, PEBP4, MTSS1, MVB12B, EIF2B4, GSTO1, CTDP1, ZFX, SEZ6L,
CERK, ERG, DCAF7, AGPAT2, SH3D19, MTMR11, ASB9, SCYL3, CLIP2, TMEM167A, AQP11, KBTBD6, PRKCA, FSD2, DNAAF5, NECTIN2, NUBPL, IPO4, DSP, GNG4, MLN, TEF, IRF3, ZNF256, SPATA13,
CARS2, RPS19, ACAP2, OTUD7A, DKK4, SNRPG, CCNL2, SYNCRIP, ARMC1, LARP4, NDUFA11, PDILT, AFF3, NDRG2, STIM1, XRN2, CYP3A43, EZR, STYX, EARS2, DGAT1, PDPK1, PDE11A, PKLR, NR3C1,
GSS, SPRED2, MTUS1, ZFYVE9, PPA1, POR, PKD2L2, NR1I2, MAPK9, SEC16B, CCM2, DAAM1, SEM1, AKIRIN2, KIF6, RAB30, TNS2, MAPRE3, VPS37C, ADGRA3, CNOT9, KREMEN1, ABCB5, KRT18, LRP5,
VPS52, PLEKHM2, ARSG, TMEM170B, GLB1L3, RAB4A, TMEM37, CYP4A11, DGKD, CAPN2, RNF38, SLC35A3, NEDD8, PIPOX, NIBAN2, PDGFRL, ST8SIA6, IFT54, NR1H2, ERLIN1, SPON1, SNAI2, RAB11FIP4, PDE3A, PLLP,
SETX, CPD, INPP4A, MARK2, LY75, JMJD1C, TNXB, MOB1A, BID, TSC22D1, MAPK14, ZSCAN31, UTP23, RANGAP1, SPTBN2, DOK4, TACC2, NDUFV2, GRIN2C, FBN3, PDSS1, LEMD2, AGTRAP, BBOX1, CNNM3,
MET, SH3RF3, ZNF780B, OPA1, APOO, ILF3, SEC22B, FARS2, MRPL16, KIAA2013, MERTK, PPM1G, ANO8, CST5, PPP1R13L, LAD1, THADA, GHITM, LPXN, DNAJC17, AMN, TM4SF1, SND1, EPB41L5, CLEC16A,
SEC24D, CNIH3, SLC23A1, ZNF300, HAGH, GAB2, HACE1, NLRP12, PODN, PNKD, FANCD2, SDAD1, HIRA, IFI35, PASD1, CALD1, SSTR1, RNF14, PAPSS1, RMND1, MT1F, PIK3AP1, NDRG4, LRP10, SLC68A1,
NQO2, TDRD7, CEP152, AKR1C4, TXLNA, GSDMD, KCNIP4, SMOX, MECOM, LRRFIP1, NDUFS7, CPLX2, RBMS3, MBOAT1, RNF152, NUF2, FLT3, SERGEF, CDKL4, CAPRIN2, ALCAM, TLE1, KLHL27, ADORA3, ABCA8,
DOCK5, MMP15, VPS26B, TEKT5, ZNF688, PRSS3, COMT, DUSP11, MYT1L, SYNJ2BP, KIZ, TTC17, SLC39A7, RTEL1, TMEM140, SLC7A5, PA2G4, GNAL, KPNA3, RANBP2, CENPS, AP3S2, SRC, RGS3, DHX33,
FAM177A1, SLC38A3, SYF2, SOAT2, CXADR, MAST3, ADAM21, PTPN4, ZFR, NOL11, COLEC11, TMEM135, TLK2, NSMCE1, YIF1A, AUTS2, RB1CC1, DYSF, NFIX, USHBP1, PSMC1, GALNT17, RPS6, PTP4A1, MANEA,
SENP5, MYO18A, KIF21B, PRKAB2, ARID4B, ZMAT5, PPP2CB, G6PC1, ERGIC1, SLC19A2, ATP5MK, EEF2K, CTNNA3, DDX18, DENND11, DGAT2, RELA, VPS37B, ELK4, AXIN2, STOX1, TENM4, HVCN1, RELN, ST6GALNAC1,
USP10, VPS37A, SGCE, ASB1, PHACTR1, STK38L, SKAP2, TMIGD1, IMPG1, METTL17, LHPP, JAG1, SPECC1L, AADACL4, ZNF608, CES1, LACTB2, CD4, ECD, PRR5, PHACTR3, PLIN5, PRRG4, EEA1, PRDM16,
GTF3C3, U2AF1, TGFB3, NEMF, ATP7B, TMEM139, DRC7, ATPAF2, SRPRA, FAM50B, RAB7A, MORN1, ASGR2, KLHL28, ELAVL3, VARS2, GABRR3, PERP, RPS6KB2, ZNF140, SLC17A5, MAGOH, XBP1, MARK4, STX1B,
PSMA3, ZC3H7A, SMYD5, PHC2, PPP1R14A, GRK5, RHOF, PPEF2, PTPRK, PTPRO, PLCE1, BRINP3, ETFA, KCNB1, ARHGAP26, FZD5, SMG7, MMP20, INCA1, FAM20C, GNAI1, NRXN2, SPTAN1, ABHD2, PARD6B,
PTBP3, RACGAP1, PTAR1, CERS2, SLC16A10, BLVRB, COMMD7, C5AR1, OR9Q1, TARBP1, MSRB1, ACP6, ITGAE, FBXW2, MRPL52, BIVM, ARRB2, CDKN1A, NOP2, BAG6, ADARB2, GAREM1, H3C4, TNFSF12, RPL34,
LGR5, CCDC12, SLC45A1, ADAMTSL3, SSR2, SH3BP4, CATSPER3, SCYL1, B4GALT4, PSMC3IP, DDB1, AFTPH, COX6C, CDC34, DNAJC6, FAM174B, KIF17, UMPS, CLDN14, DRG2, NKD1, NTN4, CTDSPL, TACR1, CPNE7,
SGK3, RASGRF1, ALDH5A1, CYB5B, BCL9, RPS16, RIOK3, ALG8, TP53, LIN28B, FBLN5, DIO1, SYNE1, CPAP, S100P, ITCH, NEDD1, OTUD4, FOXJ3, PAK4, CCDC107, SSBP1, PHF12, FGFR4, ADCY8,
GSK3A, ZNF417, RPS6KA3, DNAAF10, COX17, EFNA1, SNX25, SMAD7, RASSF10, TNIP2, ZBTB32, MAN1A1, TINAGL1, PDLIM2, TIAM1, MEGF11, INPP5D, DHRS3, DLG1, SPTBN4, RANBP3, ORMDL3, EPB41L4B, BOLA1, SFT2D2,
CRTC2, IER5L, GSDME, BSN, BAD, ZC3H4, DNAJC22, ABI1, CHADL, ADAMTS16, ENPP6, PLIN1, SCTR, RERE, LGI1, FAM120A, EHD4, TTC3, DLGAP4, ZNF233
